nuclear type mitochondrial complex I deficiency 9
Homo sapiens, Alliance of Genome Resources disease annotations

A nuclear type mitochondrial complex I deficiency that has material basis in homozygous or compound heterozygous mutation in the NDUFS6 gene on chromosome 5p15.33.

Identifier: DOID:0112073
Synonyms: MC1DN9; NDUFS6-RELATED CONDITION
Parent terms: is a autosomal recessive disease; is a nuclear type mitochondrial complex I deficiency
Evidence codes: IAGP association of genotype and phenotype

Associated genes (1):
- NDUFS6 (NADH:ubiquinone oxidoreductase subunit S6): implicated, IAGP
